TG(18:2(9Z,12Z)/18:2(9Z,12Z)/20:4(8Z,11Z,14Z,17Z))
Homo sapiens, Harmonizome dataset HMDB Metabolites of Enzymes

Link: http://www.hmdb.ca/metabolites/HMDB52631
Set type: metabolite
Association: protein-metabolite associations by manual literature curation
Measurement: association by literature curation

Genes (34):
PNPLA3, LIPA, LIPE, CPT1B, APOA5, APOA4, APOE, CETP, DGAT1, LIPF, MOGAT2, DGAT2, MTTP, CD36, LIPG, MOGAT3, SLC27A1, LIPC, PNLIPRP2, PNLIP, CEL, PLB1, APOB, APOC3, MOGAT1,
CES1, PNPLA4, LPL, CPT1A, PNLIPRP1, CPT2, P4HB, APOA1, MGLL
